Organism: Homo sapiens
Source: Harmonizome
Protein-protein interactions from low-throughput or high-throughput studies aggregated by Pathway Commons from the following databases: Reactome, NCI Pathways, PhosphoSite, HumanCyc, HPRD, PANTHER, DIP, BioGRID, IntAct, BIND, Transfac, MiRTarBase, Drugbank, Recon X, Comparative Toxicogenomics Database, and KEGG

UBC (ADPRM; ADP-ribose/CDP-alcohol diphosphatase, manganese-dependent.  (NCBI Entrez Gene Database, 56985))
ATP13A2 (WDR83OS; WD repeat domain 83 opposite strand.  (NCBI Entrez Gene Database, 51398))
ABCB1, HNF4A, NEDD4, PIK3R1, TFRC, UBC (LAPTM4B; lysosomal protein transmembrane 4 beta.  (NCBI Entrez Gene Database, 55353))
CUL4A, NRF1, PEA15, UBC (AK9; adenylate kinase 9.  (NCBI Entrez Gene Database, 221264))
UBC (KRTCAP3; keratinocyte associated protein 3.  (NCBI Entrez Gene Database, 200634))
EIF6, ITGB3BP, NRF1, SLC35G2, TAB1 (ACAP3; ArfGAP with coiled-coil, ankyrin repeat and PH domains 3.  (NCBI Entrez Gene Database, 116983))
AP2M1, PTPN11, SH2D1A, SH2D1B (LY9; lymphocyte antigen 9. LY9 belongs to the SLAM family of immunomodulatory receptors (see SLAMF1; MIM 603492) and interacts with the adaptor molecule SAP (SH2D1A; MIM 300490) (Graham et al., 2006 [PubMed 16365421]).[supplied by OMIM, Mar 2008] (NCBI Entrez Gene Database, 4063))
HNF1A, HNF4A, KDM1A, PRMT6, SUV39H2, UBC (GSTCD; glutathione S-transferase, C-terminal domain containing.  (NCBI Entrez Gene Database, 79807))
UBC (CERS6; ceramide synthase 6.  (NCBI Entrez Gene Database, 253782))
CAMK1D, PSD, UBC, VANGL1 (GMFG; glia maturation factor, gamma.  (NCBI Entrez Gene Database, 9535))
BNIP3L (SMCO4; single-pass membrane protein with coiled-coil domains 4.  (NCBI Entrez Gene Database, 56935))
MAX, MYC, TAF1, TERF2IP, TTR (MT3)
HNF4A (ZNF214; zinc finger protein 214.  (NCBI Entrez Gene Database, 7761))
DRG2, TERF1, TERF2, UBC, ZDHHC17 (RSBN1L; round spermatid basic protein 1-like.  (NCBI Entrez Gene Database, 222194))
CALM1, CELSR3, HECW2, MEGF10, SUMO1, UBC (SCAPER; S-phase cyclin A-associated protein in the ER.  (NCBI Entrez Gene Database, 49855))
HDAC1, HDAC2 (SNAI3; snail family zinc finger 3. SNAI3 is a member of the SNAIL gene family, named for the Drosophila snail gene, which plays roles in mesodermal formation during embryogenesis (Katoh and Katoh, 2003 [PubMed 12579345]).[supplied by OMIM, Apr 2009] (NCBI Entrez Gene Database, 333929))
ATF7IP, BCL6, NACC1, NCOR1, NCOR2, SKIL (ZBTB6; zinc finger and BTB domain containing 6.  (NCBI Entrez Gene Database, 10773))
APP, EEFSEC, TRAF2 (TRPT1; tRNA phosphotransferase 1.  (NCBI Entrez Gene Database, 83707))
MBD1, SETDB1, SP1 (ATF7IP2; activating transcription factor 7 interacting protein 2.  (NCBI Entrez Gene Database, 80063))
CHEK2, HSP90AA1, HSP90AB1, TGFBR1, TGFBR2 (TSSK1B; testis-specific serine kinase 1B. TSSK1 belongs to a family of serine/threonine kinases highly expressed in testis (Hao et al., 2004 [PubMed 15044604]).[supplied by OMIM, Mar 2008] (NCBI Entrez Gene Database, 83942))
UBC (PGM2L1; phosphoglucomutase 2-like 1.  (NCBI Entrez Gene Database, 283209))
CFTR, UBC (ANO1; anoctamin 1, calcium activated chloride channel.  (NCBI Entrez Gene Database, 55107))
APP, MAGEC1, NAA38 (ECHDC2; enoyl CoA hydratase domain containing 2.  (NCBI Entrez Gene Database, 55268))
CYBA, NOX1, NOXA1, PRKCA, RAC1, TGFBR1 (NOXO1; NADPH oxidase organizer 1. This gene encodes an NADPH oxidase (NOX) organizer, which positively regulates NOX1 and NOX3. The protein contains a PX domain and two SH3 domains. Alternatively spliced transcript variants encoding multiple isoforms have been observed for this gene. [provided by RefSeq, Jun 2012] (NCBI Entrez Gene Database, 124056))
CREB3, ESR1, NOS3 (ZDHHC21; zinc finger, DHHC-type containing 21.  (NCBI Entrez Gene Database, 340481))
TERF1 (JSRP1; junctional sarcoplasmic reticulum protein 1. The protein encoded by this gene is involved in excitation-contraction coupling at the sarcoplasmic reticulum. The encoded protein can interact with CACNA1S, CACNB1, and calsequestrin to help regulate calcium influx and efflux in skeletal muscle. [provided by RefSeq, Jul 2012] (NCBI Entrez Gene Database, 126306))
GNAI2, GNAQ, GNB1, GNG2 (MRGPRX1; MAS-related GPR, member X1.  (NCBI Entrez Gene Database, 259249))
FBXO6 (CILP2; cartilage intermediate layer protein 2.  (NCBI Entrez Gene Database, 148113))
RANBP9, UBC (ENTPD1; ectonucleoside triphosphate diphosphohydrolase 1.  (NCBI Entrez Gene Database, 953))
UBC (ZNF680; zinc finger protein 680.  (NCBI Entrez Gene Database, 340252))

Collection: Pathway Commons Protein-Protein Interactions
